Organism: Rattus norvegicus
Source: miEAA, GO Annotations indirect mature

microRNAs (1):
- rno-miR-34a-5p

microRNA set: serine binding (GO:0070905)
